Set: Dyskeratosis congenita
Species: Homo sapiens
Database: Enrichr library Jensen DISEASES
Set type: genes associated with a disease
Resource: http://diseases.jensenlab.org/

Genes (12):
WRAP53, ABCB6, DCLRE1B, CTC1, ACD, DKC1, NOP10, TERT, PARN, TINF2, RTEL1, NHP2
